# oxoglutarate dehydrogenase complex

Organism: Pseudomonas aeruginosa PAO1
Source: Gene Ontology annotations
Aspect: cellular component
Evidence codes: IBA biological aspect of ancestor; IEA electronic annotation

A multi-enzyme complex that catalyzes the oxidative decarboxylation of alpha-ketoglutarate (also known as 2-oxoglutarate) to form succinyl-CoA. The complex comprises multiple copies of three enzymes referred to as E1, E2 and E3: oxoglutarate dehydrogenase (lipoamide) (E1), dihydrolipoamide S-succinyltransferase (E2) and dihydrolipoamide dehydrogenase (E3). Additional proteins may also be present.

Genes annotated directly (2):
- sucA (2-oxoglutarate dehydrogenase subunit E1): part of, IBA
- sucB (2-oxoglutarate dehydrogenase complex dihydrolipoyllysine-residue succinyltransferase): part of, IEA

Identifier: GO:0045252
Synonyms: alpha-ketoglutarate dehydrogenase complex; dihydrolipoamide S-succinyltransferase complex; KGDHC
Parent terms: is a tricarboxylic acid cycle heteromeric enzyme complex; is a alpha-ketoacid dehydrogenase complex; is a transferase complex
